Organism: Homo sapiens
Source: Probes & Drugs

Targets (84):
- ACVR1 (activin A receptor type 1): biochemical pActivity 6.6
- ALK (ALK receptor tyrosine kinase): biochemical pActivity 5.9
- AURKA (aurora kinase A): inhibitor; biochemical pActivity 7.02
- BLK (BLK proto-oncogene, Src family tyrosine kinase): biochemical pActivity 7.2
- BRSK1 (BR serine/threonine kinase 1): biochemical pActivity 5.9
- BTK (Bruton tyrosine kinase): biochemical pActivity 6.7
- CAMK1D (calcium/calmodulin dependent protein kinase ID): biochemical pActivity 5.8
- CDK1 (cyclin dependent kinase 1): biochemical pActivity 6.1
- CDK2 (cyclin dependent kinase 2): biochemical pActivity 6.34
- CDK5 (cyclin dependent kinase 5): biochemical pActivity 6.8
- CDK7 (cyclin dependent kinase 7): biochemical pActivity 6.2
- CHEK1 (checkpoint kinase 1): biochemical pActivity 6.3
- CHEK2 (checkpoint kinase 2): biochemical pActivity 7.62
- CLK2 (CDC like kinase 2): biochemical pActivity 5.6
- CLK4 (CDC like kinase 4): biochemical pActivity 6.0
- CSF1R (colony stimulating factor 1 receptor): biochemical pActivity 6.1
- CSNK2A1 (casein kinase 2 alpha 1): biochemical pActivity 5.6
- DYRK1B (dual specificity tyrosine phosphorylation regulated kinase 1B): biochemical pActivity 7.5
- EGFR (epidermal growth factor receptor): biochemical pActivity 5.8
- EPHA2 (EPH receptor A2): biochemical pActivity 7.3
- ERBB4 (erb-b2 receptor tyrosine kinase 4): biochemical pActivity 5.7
- FER (FER tyrosine kinase): biochemical pActivity 6.9
- FGFR1 (fibroblast growth factor receptor 1): inhibitor; biochemical pActivity 7.42; drug target
- FGFR3 (fibroblast growth factor receptor 3): biochemical pActivity 7.6
- FLT1 (fms related receptor tyrosine kinase 1): inhibitor; biochemical pActivity 8.05
- FLT3 (fms related receptor tyrosine kinase 3): inhibitor; biochemical pActivity 7.96
- FRK (fyn related Src family tyrosine kinase): biochemical pActivity 7.1
- FYN (FYN proto-oncogene, Src family tyrosine kinase): biochemical pActivity 6.5
- GRK5 (G protein-coupled receptor kinase 5): biochemical pActivity 6.1
- GSK3A (glycogen synthase kinase 3 alpha): biochemical pActivity 7.3
- GSK3B (glycogen synthase kinase 3 beta): biochemical pActivity 7.7
- INSR (insulin receptor): biochemical pActivity 6.3
- IRAK1 (interleukin 1 receptor associated kinase 1): biochemical pActivity 6.2
- IRAK4 (interleukin 1 receptor associated kinase 4): biochemical pActivity 6.1
- ITK (IL2 inducible T cell kinase): biochemical pActivity 6.9
- JAK2 (Janus kinase 2): inhibitor; biochemical pActivity 7.54
- JAK3 (Janus kinase 3): biochemical pActivity 7.1
- KDR (kinase insert domain receptor): inhibitor; biochemical pActivity 7.82
- KIT (KIT proto-oncogene, receptor tyrosine kinase): inhibitor; biochemical pActivity 7.59
- LCK (LCK proto-oncogene, Src family tyrosine kinase): biochemical pActivity 6.1
- LIMK1 (LIM domain kinase 1): biochemical pActivity 6.3
- LRRK2 (leucine rich repeat kinase 2): biochemical pActivity 6.9
- LTK (leukocyte receptor tyrosine kinase): biochemical pActivity 5.9
- LYN (LYN proto-oncogene, Src family tyrosine kinase): biochemical pActivity 6.7
- MAP2K1 (mitogen-activated protein kinase kinase 1): biochemical pActivity 5.7
- MAP2K2 (mitogen-activated protein kinase kinase 2): biochemical pActivity 5.6
- MAP4K2 (mitogen-activated protein kinase kinase kinase kinase 2): biochemical pActivity 6.4
- MAPK1 (mitogen-activated protein kinase 1): biochemical pActivity 5.8
- MAPK14 (mitogen-activated protein kinase 14): biochemical pActivity 6.1
- MAPK9 (mitogen-activated protein kinase 9): biochemical pActivity 5.6
- MELK (maternal embryonic leucine zipper kinase): biochemical pActivity 5.9
- MKNK2 (MAPK interacting serine/threonine kinase 2): biochemical pActivity 5.1
- MST1R (macrophage stimulating 1 receptor): biochemical pActivity 7.4
- NTRK1 (neurotrophic receptor tyrosine kinase 1): biochemical pActivity 6.1
- NTRK2 (neurotrophic receptor tyrosine kinase 2): biochemical pActivity 7.0
- NTRK3 (neurotrophic receptor tyrosine kinase 3): biochemical pActivity 7.0
- PAK1 (p21 (RAC1) activated kinase 1): biochemical pActivity 6.5
- PAK4 (p21 (RAC1) activated kinase 4): biochemical pActivity 7.1
- PDGFRA (platelet derived growth factor receptor alpha): biochemical pActivity 6.5
- PDGFRB (platelet derived growth factor receptor beta): biochemical pActivity 7.3
- PDPK1 (3-phosphoinositide dependent protein kinase 1): biochemical pActivity 7.3
- PHKG2 (phosphorylase kinase catalytic subunit gamma 2): biochemical pActivity 5.5
- PKN2 (protein kinase N2): biochemical pActivity 5.7
- PLK1 (polo like kinase 1): biochemical pActivity 5.2
- PLK3 (polo like kinase 3): biochemical pActivity 5.2
- PLK4 (polo like kinase 4): inhibitor; biochemical pActivity 7.96
- PRKAA1 (protein kinase AMP-activated catalytic subunit alpha 1): biochemical pActivity 6.2
- PRKCD (protein kinase C delta): biochemical pActivity 5.5
- PRKCG (protein kinase C gamma): biochemical pActivity 5.4
- PTK2 (protein tyrosine kinase 2): biochemical pActivity 7.9
- RET (ret proto-oncogene): inhibitor; biochemical pActivity 7.66
- ROS1 (ROS proto-oncogene 1, receptor tyrosine kinase): biochemical pActivity 7.7
- RPS6KA3 (ribosomal protein S6 kinase A3): biochemical pActivity 6.8
- SGK2 (serum/glucocorticoid regulated kinase 2): biochemical pActivity 5.1
- SLK (STE20 like kinase): biochemical pActivity 7.4
- SRC (SRC proto-oncogene, non-receptor tyrosine kinase): biochemical pActivity 6.9
- SRPK1 (SRSF protein kinase 1): biochemical pActivity 5.5
- STK17A (serine/threonine kinase 17a): biochemical pActivity 5.6
- STK3 (serine/threonine kinase 3): biochemical pActivity 7.4
- SYK (spleen associated tyrosine kinase): biochemical pActivity 6.8
- TAOK1 (TAO kinase 1): biochemical pActivity 5.4
- TNK2 (tyrosine kinase non receptor 2): biochemical pActivity 5.8
- TSSK2 (testis specific serine kinase 2): biochemical pActivity 6.0
- TYK2 (tyrosine kinase 2): biochemical pActivity 7.3

Compound: R1530
